# WP1772 Apoptosis Modulation and Signaling

Organism: Homo sapiens
Source: miEAA, miRWalk Pathways mature

microRNAs (3):
hsa-miR-130b-3p hsa-miR-421 hsa-miR-93-3p
